Gene list: CD16-negative, CD56-bright Natural Killer cell - Bone Marrow
Species: Homo sapiens
Database: Enrichr library HuBMAP ASCTplusB augmented 2022
Set type: marker genes of a cell type
Resource: https://hubmapconsortium.github.io/ccf-asct-reporter/

Genes (103):
FYB1, KLRB1, CD3E, CLIC3, GZMH, PRF1, CD247, EOMES, TRAT1, JAKMIP1, RASGRF2, IPCEF1, SH2D1B, CXorf65, MAL, CD6, SMTNL1, ZAP70, ADGRE1, PVRIG, FCRL6, TXK, IGHV1-18, GZMA, TRGV4,
LCK, ITGAM, GNLY, THEMIS, CCL4, HBA1, FGFBP2, CD5, SPOCK2, TRAV13-1, FASLG, FCRL3, IL2RB, IGHV3-23, BCL11B, FCGR3A, S1PR5, GZMB, SLAMF6, TRBC1, CD3D, TRGV10, TRBV5-1, UBASH3A, GIMAP5,
PYHIN1, KLRK1, RASGRP1, GZMK, CD96, XCL2, NCR3, ICOS, GPR174, CTLA4, GZMM, XCL1, TRAC, KLRC4-KLRK1, TRGC2, KLRC4, HBB, KLRF1, SIRPG, RP11-1094M14.8, CD40LG, CTD-2207O23.3, TRBV29-1, DTHD1, KIR3DL2,
PTGDR, TENM1, CD8A, TRAV12-3, TRBV7-9, TRDC, SH2D1A, TIGIT, PDZD4, MS4A1, CD2, GIMAP4, CD8B, TRBV19, HBA2, TC2N, CST7, NELL2, TBX21, GRAP2, CR1, ZNF831, ITK, CD7, KLRC1,
IL32, IL18RAP, IFNG
